Intramucosal Adenocarcinoma
Homo sapiens, DisGeNET, all sources

UMLS: C2987120
Class: Neoplastic Process

Score below 0.1, mostly text-mined (15):
BRAF CDX2 EGFR MARK2 ERBB2 F2R KRAS MGMT MUC2 MUC5AC MUC6 NR1I2 SLC52A2 PWAR1 TXLNA
